microRNA set: Lhcgr
Species: Mus musculus
Database: miEAA, miRTarBase mature

microRNAs (1):
mmu-miR-503-5p
